Transcription factor: NFKB1 (nuclear factor kappa B subunit 1)
Species: Homo sapiens
Database: TransmiR v3, ChIP-seq

Level 1: binding at a predicted promoter (238):
hsa-let-7f-2, hsa-mir-10393, hsa-mir-10395, hsa-mir-10396a, hsa-mir-10397, hsa-mir-10523, hsa-mir-1181, hsa-mir-1184-1, hsa-mir-1200, hsa-mir-12114, hsa-mir-12122, hsa-mir-12126, hsa-mir-12127, hsa-mir-12135, hsa-mir-12136, hsa-mir-1244-1, hsa-mir-1260b, hsa-mir-1302-10, hsa-mir-1303, hsa-mir-1305, hsa-mir-141, hsa-mir-1469, hsa-mir-146b, hsa-mir-1471, hsa-mir-1537,
hsa-mir-1538, hsa-mir-181c, hsa-mir-181d, hsa-mir-1825, hsa-mir-188, hsa-mir-1915, hsa-mir-193a, hsa-mir-195, hsa-mir-196a-1, hsa-mir-200c, hsa-mir-211, hsa-mir-23a, hsa-mir-23c, hsa-mir-24-2, hsa-mir-26b, hsa-mir-27a, hsa-mir-28, hsa-mir-3074, hsa-mir-30a, hsa-mir-30b, hsa-mir-30d, hsa-mir-3137, hsa-mir-3143, hsa-mir-3155a, hsa-mir-3166,
hsa-mir-3173, hsa-mir-3174, hsa-mir-3183, hsa-mir-3188, hsa-mir-3190, hsa-mir-3198-2, hsa-mir-3199-2, hsa-mir-3202-2, hsa-mir-320b-2, hsa-mir-330, hsa-mir-339, hsa-mir-33b, hsa-mir-3529, hsa-mir-3614, hsa-mir-362, hsa-mir-3648-2, hsa-mir-3652, hsa-mir-3665, hsa-mir-3667, hsa-mir-3675, hsa-mir-3679, hsa-mir-3680-2, hsa-mir-3689a, hsa-mir-3689b, hsa-mir-3689c,
hsa-mir-3689d-1, hsa-mir-3689d-2, hsa-mir-3689e, hsa-mir-3689f, hsa-mir-378b, hsa-mir-3941, hsa-mir-3972, hsa-mir-3975, hsa-mir-423, hsa-mir-4252, hsa-mir-4257, hsa-mir-4258, hsa-mir-4260, hsa-mir-4270, hsa-mir-4288, hsa-mir-4293, hsa-mir-4323, hsa-mir-4324, hsa-mir-4329, hsa-mir-4422, hsa-mir-4425, hsa-mir-4435-1, hsa-mir-4439, hsa-mir-4442, hsa-mir-4473,
hsa-mir-4474, hsa-mir-4477a, hsa-mir-4477b, hsa-mir-4489, hsa-mir-4493, hsa-mir-449a, hsa-mir-449b, hsa-mir-449c, hsa-mir-4505, hsa-mir-4514, hsa-mir-451b, hsa-mir-4523, hsa-mir-4530, hsa-mir-4531, hsa-mir-4632, hsa-mir-4633, hsa-mir-4638, hsa-mir-4642, hsa-mir-4644, hsa-mir-4645, hsa-mir-4653, hsa-mir-4655, hsa-mir-4660, hsa-mir-4665, hsa-mir-4672,
hsa-mir-4690, hsa-mir-4710, hsa-mir-4712, hsa-mir-4726, hsa-mir-4734, hsa-mir-4736, hsa-mir-4746, hsa-mir-4751, hsa-mir-4756, hsa-mir-4757, hsa-mir-4767, hsa-mir-4793, hsa-mir-4794, hsa-mir-483, hsa-mir-486-1, hsa-mir-492, hsa-mir-497, hsa-mir-5004, hsa-mir-500a, hsa-mir-500b, hsa-mir-501, hsa-mir-502, hsa-mir-5087, hsa-mir-5088, hsa-mir-5194,
hsa-mir-5195, hsa-mir-532, hsa-mir-548a-1, hsa-mir-548ac, hsa-mir-548aj-1, hsa-mir-548aw, hsa-mir-548c, hsa-mir-548o, hsa-mir-548s, hsa-mir-548t, hsa-mir-548u, hsa-mir-555, hsa-mir-5571, hsa-mir-559, hsa-mir-5680, hsa-mir-5684, hsa-mir-5690, hsa-mir-5700, hsa-mir-5787, hsa-mir-591, hsa-mir-601, hsa-mir-602, hsa-mir-603, hsa-mir-607, hsa-mir-6078,
hsa-mir-6089-1, hsa-mir-6132, hsa-mir-615, hsa-mir-6165, hsa-mir-619, hsa-mir-623, hsa-mir-627, hsa-mir-634, hsa-mir-635, hsa-mir-640, hsa-mir-648, hsa-mir-6505, hsa-mir-6516, hsa-mir-6529, hsa-mir-660, hsa-mir-661, hsa-mir-663a, hsa-mir-6717, hsa-mir-6731, hsa-mir-6732, hsa-mir-6738, hsa-mir-6745, hsa-mir-6752, hsa-mir-6753, hsa-mir-6761,
hsa-mir-6762, hsa-mir-6769a, hsa-mir-6769b, hsa-mir-6774, hsa-mir-6777, hsa-mir-6780a, hsa-mir-6782, hsa-mir-6788, hsa-mir-6791, hsa-mir-6798, hsa-mir-6810, hsa-mir-6817, hsa-mir-6818, hsa-mir-6825, hsa-mir-6827, hsa-mir-6842, hsa-mir-6859-2, hsa-mir-6871, hsa-mir-6879, hsa-mir-6883, hsa-mir-6886, hsa-mir-6889, hsa-mir-7108, hsa-mir-7150, hsa-mir-718,
hsa-mir-762, hsa-mir-7706, hsa-mir-7846, hsa-mir-7976, hsa-mir-7978, hsa-mir-8072, hsa-mir-9-1, hsa-mir-9-2, hsa-mir-921, hsa-mir-922, hsa-mir-942, hsa-mir-98, hsa-mir-9903

Level 2: binding at a promoter supported by high-throughput data (122):
hsa-let-7a-1 hsa-let-7d hsa-let-7f-1 hsa-let-7i hsa-mir-101-2 hsa-mir-103a-1 hsa-mir-106b hsa-mir-1236 hsa-mir-1243 hsa-mir-1248 hsa-mir-128-1 hsa-mir-1284 hsa-mir-129-2 hsa-mir-1302-4 hsa-mir-146a hsa-mir-155 hsa-mir-182 hsa-mir-183 hsa-mir-1913 hsa-mir-193b hsa-mir-1976 hsa-mir-25 hsa-mir-29b-2 hsa-mir-29c hsa-mir-3121
hsa-mir-3128 hsa-mir-3142 hsa-mir-3146 hsa-mir-3181 hsa-mir-3191 hsa-mir-3194 hsa-mir-33a hsa-mir-3620 hsa-mir-3653 hsa-mir-365a hsa-mir-3662 hsa-mir-3910-2 hsa-mir-3926-1 hsa-mir-3944 hsa-mir-4292 hsa-mir-4317 hsa-mir-4434 hsa-mir-4451 hsa-mir-4452 hsa-mir-4480 hsa-mir-4482 hsa-mir-4485 hsa-mir-4506 hsa-mir-4511 hsa-mir-4519
hsa-mir-4526 hsa-mir-4527 hsa-mir-4639 hsa-mir-4641 hsa-mir-4648 hsa-mir-4657 hsa-mir-4706 hsa-mir-4709 hsa-mir-4714 hsa-mir-4742 hsa-mir-4745 hsa-mir-4747 hsa-mir-4750 hsa-mir-4765 hsa-mir-4781 hsa-mir-4786 hsa-mir-4797 hsa-mir-484 hsa-mir-505 hsa-mir-5190 hsa-mir-548v hsa-mir-558 hsa-mir-5581 hsa-mir-5687 hsa-mir-5697
hsa-mir-583 hsa-mir-590 hsa-mir-6075 hsa-mir-611 hsa-mir-613 hsa-mir-616 hsa-mir-625 hsa-mir-630 hsa-mir-636 hsa-mir-644a hsa-mir-6506 hsa-mir-6513 hsa-mir-6716 hsa-mir-6736 hsa-mir-6737 hsa-mir-6746 hsa-mir-6764 hsa-mir-6766 hsa-mir-6768 hsa-mir-6776 hsa-mir-6780b hsa-mir-6794 hsa-mir-6797 hsa-mir-6799 hsa-mir-6816
hsa-mir-6832 hsa-mir-6835 hsa-mir-6838 hsa-mir-6840 hsa-mir-6852 hsa-mir-6853 hsa-mir-6859-3 hsa-mir-6864 hsa-mir-6865 hsa-mir-6881 hsa-mir-6891 hsa-mir-765 hsa-mir-769 hsa-mir-7703 hsa-mir-7705 hsa-mir-8077 hsa-mir-8082 hsa-mir-8085 hsa-mir-877 hsa-mir-92b hsa-mir-93 hsa-mir-96
